# LINC02347

Organism: Homo sapiens
Source: Enrichr library lncHUB lncRNA Co-Expression
Set type: genes whose expression correlates most with the named gene across public RNA-seq samples
Resource: https://amp.pharm.mssm.edu/lnchub/

Genes (100):
AGBL4, AP3B2, ARHGAP44, ATL1, ATP1A3, B3GALT2, BSN, BTBD8, CA11, CACNG3, CACNG8, CALM1, CAMK2A, CAMK2B, CAMKK1, CAMKV, CDK5R2, CELF3, CELF4, CHD5, CHN1, CHRNB2, CNKSR2, CPLX2, CREG2,
DLG4, DMRTC1, DMRTC1B, DMTN, DNAJC6, DNM1, DOCK3, FAIM2, FBXL16, FBXW7, FRRS1L, GABRB2, GABRG2, GNG3, GPRASP1, GRIN1, HCN1, HPCAL4, HTR5A, IDS, JPH4, KCNQ3, KCNS2, KIF1A, KNDC1,
MAGEE1, MICU3, MYT1L, NAPB, NCDN, NMNAT2, NRGN, NYAP1, PACSIN1, PHYHIP, PRKAR1B, PRRT2, PSD, RAB3A, RBFOX1, RGS7, RIMS3, RUNDC3A, SCAMP5, SCN2A, SCN2B, SCN3B, SCN8A, SLC12A5, SLC4A10,
SLC6A7, SLC8A2, SLF1, SNAP25, SNAP91, SNCB, ST8SIA3, STMN2, STX1A, STXBP1, SULT4A1, SV2A, SV2B, SVOP, SYN1, SYN2, SYP, SYT1, TAGLN3, TMEM130, UCHL1, UNC13A, VAMP2, VSNL1, WDR7
